Organism: Caenorhabditis elegans
Source: WormEnrichr library Coexpression Predicted GO Biological Process 2018
Set type: genes predicted for the term from their co-expression with genes already linked to it

Genes (88):
afd-1, alg-2, asd-1, cam-1, cbp-1, cdc-25.2, cdh-4, cdl-1, ced-11, ceh-20, cfz-2, chd-3, cls-3, cnt-2, coh-1, crb-1, cst-1, daf-1, daf-19, dlg-1, dpy-22, dpy-27, ebax-1, efn-4, egl-27,
elks-1, epc-1, epg-7, eya-1, F14B4.1, F47G4.4, gei-4, gldi-4, grdn-1, hcp-6, hel-1, hlh-2, hmg-1.2, hmp-1, hmr-1, jmjd-2, kal-1, ldb-1, let-19, let-418, let-526, lgl-1, lin-15B, lin-66, lsy-12,
lsy-2, mab-20, madd-2, magi-1, mbk-2, mec-8, nono-1, nrde-3, nsy-1, nurf-1, pbrm-1, peli-1, pha-4, pkn-1, ptp-3, sax-3, sdc-1, sdn-1, set-16, smk-1, snx-27, sop-2, sor-1, spat-3, spc-1,
src-1, sup-26, sup-37, swan-1, syd-2, syg-2, tam-1, ten-1, tol-1, tsp-21, ubc-3, unc-40, unc-84

Gene list: negative regulation of transcription, DNA-templated (GO:0045892)
